# B4galt1

Organism: Mus musculus
Source: miEAA, miRTarBase mature

microRNAs (3):
mmu-miR-124-3p, mmu-miR-7b-5p, mmu-miR-9-5p
